# Cathepsins (CTS)

Organism: Drosophila melanogaster
Source: FlyBase gene groups

Members (8):
- CtsK2 (Cathepsin K2)
- CtsB (Cathepsin B)
- CtsL3 (Cathepsin L3)
- CtsF (Cathepsin F)
- CtsK1 (Cathepsin K1)
- CtsL1 (Cathepsin L1)
- CtsL2 (Cathepsin L2)
- CtsL4 (Cathepsin L4)

Identifier: FBgg0001530
Parent terms: subgroup of C1 cysteine peptidases (C1P)
